GO term: sulfolipid metabolic process
Species: Danio rerio
Database: Gene Ontology annotations
Description: The chemical reactions and pathways involving sulfolipids, any compound containing a sulfonic acid residue joined by a carbon-sulfur bond to a lipid.
Identifier: GO:0046505
Synonyms: sulfolipid metabolism; sulpholipid metabolic process; sulpholipid metabolism
Parent terms: is a lipid metabolic process; is a sulfur compound metabolic process
Aspect: biological process
Evidence codes: IMP mutant phenotype

Genes annotated directly (1):
- sumf1 (sulfatase modifying factor 1): acts upstream of or within, IMP PMID:35721514
